Organism: Mus musculus
Source: miEAA, GO Annotations indirect mature

microRNAs (1):
mmu-miR-9-5p

microRNA set: recruitment of 3'-end processing factors to RNA polymerase II holoenzyme complex (GO:0034402)
